Organism: Homo sapiens
Source: Enrichr library PanglaoDB Augmented 2021
Set type: marker genes of a cell type
Resource: https://panglaodb.se/

Genes (136):
ADH7 AK7 AK8 AKAP14 ANGPTL2 ANKRD66 APOBEC4 AQP1 AQP4 ARMC3 BPIFA1 BPIFB1 C11orf97 C1orf87 C6orf118 CALML4 CAPSL CATIP CCDC40 CCDC60 CELSR2 CFAP100 CFAP126 CFAP144 CFAP206
CFAP221 CFAP276 CFAP43 CFAP44 CFAP47 CFAP52 CFAP54 CFAP61 CFAP65 CFAP70 CFAP77 CFAP90 CFAP99 CHEK2 CIMAP1B CIMAP3 CIMIP1 CIMIP2B CIMIP6 CLXN CROCC CRYGN CXCL17 CYP2A13 DNAAF1
DNAH12 DNAH2 DNAH6 DNAH7 DNAH9 DNAI1 DNAI2 DRC1 DRC12 DRC3 DRC5 DRC7 DRC9 DYNLRB2 EFHC1 EFNB3 ENKUR EPPIN-WFDC6 ERICH3 FAM216B FAM81B FOXJ1 GAS2L2 GFAP HDC
HSPA2 HYDIN KRT15 LRRC10B LRRC23 LRRC71 LRRIQ1 MAP3K19 MEIG1 MORN5 MS4A8 MYB MYO16 NME5 NME9 NWD1 PACRG PCP4L1 PLTP PLXNB2 PPIL6 PPP1R42 PTPRT PVALB RARRES2
RFX2 RGS22 RIIAD1 RSPH1 RSPH4A S100B SAXO2 SCGB1A1 SIX3 SNTN SPAG17 SPAG6 SPATS1 SPEF1 SPEF2 SPMIP6 STOML3 TEKT1 TEKT2 TEKT4 TEX26 TM4SF1 TMEM107 TMEM212 TMEM231
TMEM232 TRIM71 TTC29 TTLL9 USP18 VWA3A VWA3B WDR38 WFDC6 ZBBX ZMYND10

Set: Ependymal Cells
